Organism: Homo sapiens
Source: ChEA3 tissue library, retina
Content: genes co-expressed with the factor in samples of this tissue

Co-expressed genes (300):
ZIC5, FOXN4, MEX3A, CCNA1, WDR48, SLC7A3, BCL7A, FNBP1L, DACH1, TMTC4, WDR19, DMTF1, ZIC3, ATP6V1B1, DTX4, HNRNPDL, TOX, TMEM169, TEKT1, ARGLU1, TRIM24, MACROH2A2, SOX2, PTPRO, SORCS1,
TRIM71, CUX2, TRIM45, FGFBP3, MAPK8, ARK2C, TSTD2, AGPAT4, TEKT2, RP11-616K6.1, VANGL2, TMSB15A, LRRN3, ZSCAN9, YPEL1, TMEM121B, CXCR4, PBX2, ZFTA, GOLGA6L9, SESTD1, ZNF22, KIAA0408, HNRNPA1, PAX6,
EFS, PHC1, NWD2, NREP, RIMS3, TFDP2, NOVA2, PCGF3, RBM4B, ADAMTS18, DYNC1I2, CCDC34, CLK1, PTMA, GTF2IP1, CDH20, LGR5, DNMT3B, RBM8A, ANKRD10, COL9A1, ZNF117, AIF1L, TUBA1A, POGZ,
ZNF251, GTF2IP4, C2CD5, STMN1, CCDC14, ZHX2, CLEC4F, RBM17, TMTC2, C14orf39, ZNF300, RSRC2, VASH2, SUPT20H, TRA2A, TTC14, SVBP, KMT5B, NASP, WASF1, H3-3A, CRACD, CD200, SEZ6L, CEP41,
SHD, MTERF2, CCDC112, TIA1, RNF38, ZNF84, ZBTB39, NECAB2, JAKMIP2, LDLRAD3, METTL3, SCUBE3, NEK3, PNISR, RAB2B, SPIN1, PDE7A, HMGN2P15, PTF1A, FNDC5, STOX2, DNAI2, LUC7L, SENP7, HNRNPA3,
MBTD1, XPR1, HNRNPK, ADGRL2, MAP3K7, NHLH1, CNR1, NUDT11, MSANTD3-TMEFF1, EZH2, NES, DNALI1, FXYD6, SEMA6A, CACNG4, KLF12, CHRNB4, NKAIN1, UBXN7, MSL1, PRPF39, KLHL14, CHD4, SRSF5, HNRNPH1,
RBM5, DCTN4, RP11-96L14.8, TMEM178A, UPF3A, TMEM218, SH2D7, FYN, MLLT11, SF3B1, MUM1, MARCKSL1, ATAT1, PLEKHG1, SMARCE1, PCDHB15, ATOH7, PLXNC1, RBPJ, SFPQ, ZNF711, ZSWIM5, PRRT2, HNRNPA0, DLL1,
CPSF7, CIMIP1, KIF5C, NAA40, PTPRD, GPR173, KLHL7, ANAPC4, RCOR2, MLLT10, EPC1, RIMKLB, NSD3, GABPB1, LUC7L3, DDX39B, USP43, DACH2, INSM1, UBTD2, HEY1, KIDINS220, RNF10P1, SLC4A8, HNRNPH3,
CNOT6, TARDBP, ARHGEF7, HDAC2, TNKS, MSH5-SAPCD1, KHNYN, RBM6, ZFP62, WSB1, EFNB2, LYSMD4, HNRNPA1L2, OSGEP, RNF144A, CCNL2, PCDH19, UHRF2, NR2E1, OLIG2, PURG, SLC25A36, NCAM1, ZC2HC1A, CPXM1,
ZNF423, ZMAT1, GNG2, TCAF1, EIF4G2, ERV3-1, PNN, RP3-403A15.5, CD24, LMBR1L, E2F5, TEX14BP, MEIS1, ZKSCAN2, KDM3A, ARHGAP21, ADAM11, SIRT1, CCNT2, GRIA2, KCNMB4, FSTL4, SRSF11, MEAF6, YTHDC1,
ARHGEF26, ZCCHC18, TMSB15B, ING3, GSK3B, ZNF512, PARP6, PABPN1, FZD5, ZNF738, LRRC55, CBLN2, RNF175, STX16-NPEPL1, OGA, AGAP4, USPL1, SEMA6C, ATXN7L2, C2orf68, HMGB1, POLB, GREB1, HECTD2, LMNB1,
ATL1, BCHE, EPC2, CGGBP1, UBXN2B, NCAN, ENKUR, COL2A1, ZBED5, SCN3A, RNPC3, H2BW2, NXF4, DCX, ZNF3, DPYSL5, FNBP4, SRSF3, SLC25A27, CRABP1, SMARCD1, SBK1, SMARCAD1, ONECUT2, DCP1A

Transcription factor: ZIC2 (Zic family zinc finger 2)
